Gene set: diethylstilbestrol TTD 00007572
Species: Homo sapiens
Database: Enrichr library DSigDB
Set type: genes related to a drug: targets, kinase assay hits, perturbation signatures and literature links
Resource: http://tanlab.ucdenver.edu/DSigDB/DSigDBv1.0/

Genes (23):
TNNC1, GMNN, NFE2L2, SLC5A7, MDM4, NR3C1, CHRM4, CYP2D6, CYP2C19, CYP3A4, AR, MDM2, TAAR1, ESR1, TNNI3, HSPB1, NR1H4, CYP19A1, CYP2C9, APAF1, TNNT2, GFER, GNA15
